Gene list: mir25
Species: Homo sapiens
Database: Harmonizome dataset GeneRIF Biological Term Annotations
Description: microRNA 25. microRNAs (miRNAs) are short (20-24 nt) non-coding RNAs that are involved in post-transcriptional regulation of gene expression in multicellular organisms by affecting both the stability and translation of mRNAs. miRNAs are transcribed by RNA polymerase II as part of capped and polyadenylated primary transcripts (pri-miRNAs) that can be either protein-coding or non-coding. The primary transcript is cleaved by the Drosha ribonuclease III enzyme to produce an approximately 70-nt stem-loop precursor miRNA (pre-miRNA), which is further cleaved by the cytoplasmic Dicer ribonuclease to generate the mature miRNA and antisense miRNA star (miRNA*) products. The mature miRNA is incorporated into a RNA-induced silencing complex (RISC), which recognizes target mRNAs through imperfect base pairing with the miRNA and most commonly results in translational inhibition or destabilization of the target mRNA. The RefSeq represents the predicted microRNA stem-loop. [provided by RefSeq, Sep 2009] (NCBI Entrez Gene Database, 407014)
Set type: biological term
Association: gene-biological term associations from literature-supported statements describing functions of genes
Measurement: association by literature curation

Genes (22):
ATXN3, BCL2L11, FBXW11, KLF4, LATS2, MIR106B, MIR19B1, MIR19B2, MIR20A, MIR223, MIR25, MIR30D, MIR32, MIR375, MIR92A1, MIR93, RECK, SMAD7, SNAI1, TGFB1, TNFRSF10A, TP53
